# ergocalciferol

Organism: Homo sapiens
Source: DSigDB
Evidence: PubChem bioassay activity

Targets (10):
- ABCB1 (ATP binding cassette subfamily B member 1)
- AR (androgen receptor): Potency 21.6852 uM; AR Potency (uM) 51.9519 uM; Potency 53.9844 uM
- CYP19A1 (cytochrome P450 family 19 subfamily A member 1): Potency 61.1306 uM
- EHMT2 (euchromatic histone lysine methyltransferase 2): Potency 14.1254 uM
- ESR1 (estrogen receptor 1): Potency 16.7855 uM
- HSPB1 (heat shock protein family B (small) member 1): Ratio Potency (uM) 54.941 uM
- NFE2L2 (NFE2 like bZIP transcription factor 2): Potency 13.5603 uM; Ratio Potency (uM) 18.4332 uM; Ratio Potency (uM) 22.9752 uM; Potency 24.3365 uM
- NR3C1 (nuclear receptor subfamily 3 group C member 1)
- TDP1 (tyrosyl-DNA phosphodiesterase 1): Potency 16.3601 uM; Potency 26.6086 uM
- VDR (vitamin D receptor): Potency 3.8562 uM; Ratio Potency (uM) 4.32677 uM; Ratio Potency (uM) 10.2305 uM
